Organism: Mus musculus
Source: TransmiR v3, ChIP-seq

Level 1: binding at a predicted promoter (25):
- mmu-mir-1970c
- mmu-mir-6935
- mmu-mir-6919
- mmu-mir-12203
- mmu-mir-7004
- mmu-mir-7030
- mmu-mir-5124a
- mmu-mir-7000
- mmu-mir-876
- mmu-mir-1931
- mmu-mir-200a
- mmu-mir-12206
- mmu-mir-101c
- mmu-mir-200b
- mmu-mir-7063
- mmu-mir-350
- mmu-mir-6982
- mmu-mir-338
- mmu-mir-9768
- mmu-mir-873a
- mmu-mir-429
- mmu-mir-12201
- mmu-mir-7220
- mmu-mir-128-2
- mmu-mir-5128

Level 2: binding at a promoter supported by high-throughput data (15):
- mmu-mir-15a
- mmu-mir-3960
- mmu-mir-16-1
- mmu-mir-7045
- mmu-mir-7077
- mmu-mir-7032
- mmu-mir-7001
- mmu-mir-1958
- mmu-mir-2861
- mmu-mir-1192
- mmu-mir-7052
- mmu-mir-6371
- mmu-mir-1943
- mmu-mir-681
- mmu-mir-7078

Transcription factor: Ebf4 (early B cell factor 4)
